Psychological Trauma
Homo sapiens, Rat Genome Database disease ontology annotations

Overwhelming emotional damage caused by a distressful event or series of events.

Identifier: DOID:9008377
Parent terms: is a acute stress disorder
Evidence codes: ISO sequence orthology

Genes annotated directly (1):
- TPH2 (tryptophan hydroxylase 2): ISO PMID:24055683
